GO term: MOZ/MORF histone acetyltransferase complex
Species: Mus musculus
Database: Gene Ontology annotations
Description: A histone acetyltransferase complex that has histone H3 acetyltransferase and coactivator activities. Subunits of the human complex include MYST3/MOZ, MYST4/MORF, ING5, EAF6 and one of BRPF1, BRD1/BRPF2 and BRPF3.
Identifier: GO:0070776
Parent terms: is a H3 histone acetyltransferase complex
Aspect: cellular component
Evidence codes: IBA biological aspect of ancestor; IEA electronic annotation; ISO sequence orthology; ISS sequence or structural similarity

Genes annotated directly (7):
- Brd1 (bromodomain containing 1): part of, IBA; IEA; ISS; ISO
- Brpf1 (bromodomain and PHD finger containing, 1): part of, ISS; IBA; ISO
- Brpf3 (bromodomain and PHD finger containing, 3): part of, IBA; IEA; ISS; ISO
- Ing5 (inhibitor of growth family, member 5): part of, ISS; IBA; IEA; ISO
- Kat6a (K(lysine) acetyltransferase 6A): part of, ISS; IBA; ISO
- Kat6b (K(lysine) acetyltransferase 6B): part of, ISS; IBA; ISO
- Meaf6 (MYST/Esa1-associated factor 6): part of, ISS; IEA; ISO
